microRNA set: L-histidine import across plasma membrane (GO:1903810)
Species: Mus musculus
Database: miEAA, GO Annotations indirect mature

microRNAs (13):
mmu-miR-122-5p mmu-miR-149-5p mmu-miR-24-3p mmu-miR-26a-5p mmu-miR-26b-5p mmu-miR-296-5p mmu-miR-30e-5p mmu-miR-340-5p mmu-miR-466d-5p mmu-miR-466i-5p mmu-miR-466k mmu-miR-466l-5p mmu-miR-5101
